microRNA: gga-miR-1574-3p
Species: Gallus gallus
Database: miRDB v6.0
Method: targets predicted by MirTarget, scored from 50 to 100; a score above 80 is most likely real

Predicted targets, score 80 to 90 (61):
LOC100857843, TEX264, GPR35, BRD2, RICTOR, ZC3H7A, SLC38A12, WDR26, SFT2D3, GUCD1, NOTCH2, PSD3, LSM4, PKIB, SLC25A42, NKIRAS2, ACVR1B, NEUROD4, CFAP300, ABI2, OSBPL11, EPHA8, IGSF11, ANGEL1, USP15,
UNC119B, SGF29, TPRKB, PHOSPHO1, NOS1, VHL, HIC2, PATJ, PLEKHD1, NAGA, HECA, RAB22A, ZNF385D, ADAMTS9, KCND2, OGFOD1, GFPT1, XKR6, HPS3, KCNK9, MRPL20, FAM214B, ARHGEF7, THAP12, SLC26A9,
KCNAB1, CNOT1, PRUNE2, RD3, IRX4, PPME1, ZNF704, TVP23A, AKAP6, ARHGAP19, ZNF384

Predicted targets, score 90 to 100 (15):
AP3B1, APOV1, BZW1, CBP8C1, CLIP4, IGSF3, MAN2C1, NR5A1, OAF, ONECUT2, OSBPL1A, PEX5, SIK3, TNFAIP8L1, TNNT3

Transcript models since retired from RefSeq, score 80 or more (83):
- XM_015298229
- XM_004949281
- XM_015286554
- XM_015294875
- XM_004949282
- XM_015294874
- XM_424684
- XM_004937725
- XM_015286552
- XM_015286550
- XM_015288805
- XM_015294964
- XM_015277470
- XM_003641637
- XM_015289359
- XM_015288794
- XM_015277464
- XM_004942757
- XM_015286546
- XM_015283865
- XM_015286555
- XM_015286575
- XM_004949283
- XM_015286557
- XM_001233410
- XM_015295865
- XM_015286544
- XM_004949280
- XM_015286566
- XM_015294961
- XM_015280444
- XM_015286540
- XM_015294962
- XM_015294960
- XM_015280450
- XM_015280445
- XM_015280443
- XM_015280446
- XM_015286553
- XM_004942758
- XM_015277466
- XM_015289673
- XM_004937723
- XM_015277469
- XM_015300124
- XM_015286565
- XM_015286532
- XM_015288799
- XM_015286568
- XM_015286559
- XM_004949286
- XM_015286572
- XM_015286560
- XM_015280448
- XM_015284470
- XM_004935336
- XM_015286537
- XM_015286556
- XM_015286562
- XM_015277463
- XM_015287395
- XM_421181
- XM_015277465
- XM_004937722
- XM_015286563
- XM_015286574
- XM_015286564
- XM_015300127
- XM_015286533
- XM_015286567
- XM_015289957
- XM_015294963
- XM_015288813
- XM_015294277
- XM_015298231
- XM_004937731
- XM_015287588
- XM_004949285
- XM_015286551
- XM_015286549
- XM_015289675
- XM_015299839
- XM_015286571
